cellular response to superoxide
Homo sapiens, Gene Ontology annotations

Any process that results in a change in state or activity of a cell (in terms of movement, secretion, enzyme production, gene expression, etc.) as a result of a superoxide stimulus. Superoxide is the anion, oxygen-, formed by addition of one electron to dioxygen (O2) or any compound containing the superoxide anion.

Identifier: GO:0071451
Parent terms: is a response to superoxide; is a cellular response to oxygen radical
Child terms with annotated genes: removal of superoxide radicals (14)
Aspect: biological process
Evidence codes: IBA biological aspect of ancestor; IEA electronic annotation; IMP mutant phenotype

Genes annotated directly (1):
- ADPRS (ADP-ribosylserine hydrolase): involved in, IMP PMID:30401461; IBA; IEA

Further genes annotated to more specific terms (14):
- APOA4 (apolipoprotein A4)
- ATP7A (ATPase copper transporting alpha)
- CCS (copper chaperone for superoxide dismutase)
- CYGB (cytoglobin)
- MB (myoglobin)
- MT3 (metallothionein 3)
- NOS3 (nitric oxide synthase 3)
- NQO1 (NAD(P)H quinone dehydrogenase 1)
- PARK7 (Parkinsonism associated deglycase)
- PRDX1 (peroxiredoxin 1)
- PRDX2 (peroxiredoxin 2)
- SOD1 (superoxide dismutase 1)
- SOD2 (superoxide dismutase 2)
- SOD3 (superoxide dismutase 3)
